Transcription factor: ZBTB32 (zinc finger and BTB domain containing 32)
Species: Homo sapiens
Database: ChEA3 tissue library, other lower GI
Content: genes co-expressed with the factor in samples of this tissue

Co-expressed genes (300):
GPR79P, RP11-123K3.4, RP11-84A14.6, ANTXRLP1, RP11-586K12.13, RP11-403I13.9, AC010642.2, RP11-141C7.5, RP11-15B24.3, PFN1P3, VENTXP6, TRGV1, CEACAM20, TMEM247, RP11-69H7.2, TRBV27, TRGV3, BMS1P7, AC025263.3, API5P2, RP11-690I21.3, PFN1P4, MOXD2P, GS1-600G8.4, SLC25A24P1,
HMGN2P47, RBMY2TP, PDZK1P1, AC090958.5, OR5BK1P, AC096579.13, LRRC77P, DEFB109B, CYP4F23P, RP11-885B4.2, MRPS6P2, ENPP7P7, RP11-23J9.6, ENPP7P3, RP11-403I13.4, CPLX3, RP11-382B18.5, AC130709.1, CH17-478G19.2, NBPF4, AKR1C8, CTD-2547E10.6, RP11-481L19.3, CTXN2, PPP1R2P1,
BP-2171C21.2, KRT89P, AC007228.8, RBMY2EP, PGBD4P3, RP13-210D15.9, NBPF6, HMGN2P28, ST3GAL1P1, PKD1L3, NBPF5P, PTMAP4, ENPP7P4, RP5-1059H15.1, RP11-481L19.2, RP11-440I14.4, SPTLC1P1, RP11-157L3.6, OR10Y1P, ANTXRL, TRGV4, NIPA2P1, RP11-343C2.9, ATXN3L, HSFY2,
SULT1A3, ENPP7P2, CTC-250P20.2, RP11-505K9.4, OR8B1P, RP11-100G15.12, RPL23AP1, FAM187B2P, CCDC196, MYADML2, RP11-474N8.9, ZBTB45P1, NBPF7P, IFNWP19, RP11-1223D19.2, UBE2L2, RP11-141C7.2, MYH1, HCG27, LILRP2, RP11-741G21.1, DEFB109D, OR5BT1P, XX-FW81066F1.2, RP11-345F18.1,
TRBV11-1, AC073464.7, IMPA1P1, AP002884.2, MALL, RP11-303G3.6, FADS2B, BMS1P21, PFN1P9, SERPINA15P, RP11-508N22.9, RNY4P13, FAM25A, FAM74A3, TRGV5, STRIP1, RP11-23J9.7, AP005242.1, AP1B1P1, RP11-12A20.11, RP11-262H14.11, ZNF705EP, RP3-465N24.5, AC027682.1, RP1-172N19.1,
SNX18P26, RP11-128B16.5, HMGN2P20, CCDC179, CD99P1, RP11-536C10.20, C5orf67, ALPP, SLC6A21P, UOX, OR5BA1P, AC093724.2, RP11-529I21.2, XXBAC-BPG181B23.6, PHB1P8, RP11-433C9.3, CDRT15, HCG22, IL36RN, RP11-64D22.5, MT1CP, RP11-756A22.7, FBP2, RP5-937E21.8, RP11-402G3.5,
PARP4P3, RP11-478C6.2, AC213203.1, RP11-50E11.2, LY6L, PTCHD3P1, AC114737.3, OOSP1, BMS1P3, RP4-614O4.11, FAM27B, PRSS51, RPS21P4, SLC25A24P2, RP11-83J16.3, GOLGA8M, RPL23AP18, HNRNPA1P7, XKR7, NME2P1, AC005779.2, GLUD1P6, PAGE5, RP11-236F9.2, CTC-295J13.3,
AC010547.9, NUP210P3, OR2A1, RP11-77K12.5, BTG1P1, PCBP2P1, ESRRAP2, FAM238A, NLRP3P1, RP11-550I24.3, RP11-392E22.5, CTD-2134P3.2, SEC16B, RP11-576N17.3, RP11-58C22.1, AC144568.4, ABCB1, FOXD3, RP11-55J15.2, SIGLEC6, RP11-250H24.2, ACTN3, UBE2L4, AC243587.1, HMGN2P5,
FIGNL2, RP11-369J21.13, RBBP4P2, FMO2, RP11-454P7.3, RP11-368M16.7, RP5-875O13.7, AC055876.1, PFN1P6, SVIL2P, GS1-259H13.13, MED28P7, OR8T1P, RPS9P1, RP11-495P10.9, HNRNPA1P17, AC007283.4, RPL23AP11, RP11-214K3.25, SMURF2P1, PCBP2, KRTAP5-2, CHRNB2, FAM25G, CYP4F25P,
PFN1P10, TRBV11-3, RP11-23J9.3, PIK3R6, PDXDC1, PPP2R2D, TRGV2, AF213884.1, HNRNPA1P62, ACSM4, HNRNPA1P9, RP5-875O13.6, AF011889.5, RP11-574E24.3, LMAN1L, BMS1P2, OR52H2P, RP11-723O4.3, RP11-453E17.3, HNRNPA1P33, SNX18P2, CTD-2313N18.7, VPS11, SPDYE18, RPL23AP51,
MGAM2, RP11-193F5.4, RP11-495P10.10, KCNJ10, HMGN2P27, OR2A42, IDSP1, PRAC2, RP11-98L12.2, CTC-479C5.6, RP11-12A20.13, RP11-403P17.5, RP11-212P7.1, NBPF22P, TMEM238L, AP003419.11, HNRNPA3P7, PGAM2, GREP1, HMGN2P35, RP11-72I2.1, CRHBP, ACKR5, RPSAP41, RP11-40F6.1,
RP11-404P21.9, CSPG4P13, PPP1R2, OR52V1P, OR2U1P, RP11-848G14.2, IGKJ2, RP3-511B24.5, TLX1, KDM4E, H2BP2, UBE2Q2P6, CYP4A26P, DNMT3L, SMIM35, SMIM2, MYH2, RP11-1281K21.2, IL9R, IGHVII-44-2, AL450992.6, RPL7P60, SIGLEC17P, MT1DP, ZNF839P1
